transposable element silencing by heterochromatin formation
Rattus norvegicus, Gene Ontology annotations

A transposable element silencing mechanism involving heterochromatin assembly. Heterochromatin is a chromatin conformation that is refractory to transcription.

Identifier: GO:0141005
Parent terms: is a transposable element silencing; is a constitutive heterochromatin formation
Child terms with annotated genes: transposable element silencing by piRNA-mediated heterochromatin formation (6); transposable element silencing by piRNA-mediated DNA methylation (17)
Aspect: biological process
Evidence codes: IEA electronic annotation; ISO sequence orthology; ISS sequence or structural similarity

Genes annotated directly (8):
- Mphosph8 (M-phase phosphoprotein 8): involved in, ISS; ISO
- Morc1 (MORC family CW-type zinc finger 1): acts upstream of or within, ISO
- Pphln1 (periphilin 1): involved in, ISO
- Dnmt3b (DNA methyltransferase 3 beta): acts upstream of or within, ISO | involved in, IEA
- Piwil4 (piwi-like RNA-mediated gene silencing 4): acts upstream of or within, ISO | acts upstream of positive effect, ISS; ISO
- Resf1 (retroelement silencing factor 1): involved in, ISO
- Dnmt3l (DNA methyltransferase 3 like): acts upstream of or within, ISO | involved in, ISS; ISO
- Piwil2 (piwi-like RNA-mediated gene silencing 2): acts upstream of positive effect, ISO

Genes annotated directly: involved in, IEA; ISO (5):
- Morc2 (MORC family CW-type zinc finger 2)
- Setdb1 (SET domain bifurcated histone lysine methyltransferase 1)
- Smyd5 (SMYD family member 5)
- Tasor (transcription activation suppressor)
- Tnrc18 (trinucleotide repeat containing 18)

Further genes annotated to more specific terms (15):
C1h19orf84 Ddx4 Dnmt3a Dnmt3c Fkbp6 Mael Mov10l1 Piwil1 Spin1 Spocd1 Tdrd1 Tdrd12 Tdrd5 Tdrd9 Tex15
